# regulation of cellular response to stress

Organism: Homo sapiens
Source: Harmonizome dataset GO Biological Process Annotations 2023
Set type: biological process
Association: gene-biological process associations from curated gene annotations
Measurement: association by literature curation

Any process that modulates the frequency, rate or extent of a cellular response to stress. Cellular response to stress is a change in state or activity of a cell (in terms of movement, secretion, enzyme production, gene expression, etc.) as a result of a stimulus indicating the organism is under stress. The stress is usually, but not necessarily, exogenous (e.g. temperature, humidity, ionizing radiation). (Gene Ontology, GO_0080135)

Genes (108):
ABCD1 ABRAXAS1 ACTL6A ACTR5 ACTR8 ADCY8 AIFM2 AJUBA ALOX5 AMFR ATM ATR ATXN7 ATXN7L3 BABAM1 BABAM2 BARD1 BRCA1 BRCA2 CDK9 CHCHD2 CHORDC1 CLN3 CORO2B CREBBP
CRHBP CRY1 DEPDC1B DNAJB1 DNAJB6 DNAJC2 DNAJC7 DYRK3 EIF4G1 ENY2 EP300 ETAA1 FEM1B GSK3B HAPSTR1 HSF1 INO80 INO80B INO80C INO80D INO80E KAT2A KAT2B KMT5A MANF
MAPKAPK2 MAPT MBTPS2 MCRS1 MTOR NFE2L2 NFRKB NPM1 NUPR1 OPRM1 PARG PINK1 POLH PRKN RAD51 RADX RFWD3 ROCK2 RPA2 RUVBL1 RUVBL2 SF3B3 SF3B5 SGF29 SIRT1
SIRT7 SLC38A2 SMYD2 SOX4 SUPT20H SUPT3H SUPT7L TADA2B TADA3 TAF10 TAF12 TAF2 TAF4 TAF5 TAF5L TAF6 TAF6L TAF7 TAF9 TFPT TMEM98 TRRAP UBE2N UBE2V1 UBE2V2
UCHL5 UIMC1 USP1 USP19 USP22 VHL WDR76 YY1

Link: http://amigo.geneontology.org/amigo/term/GO_0080135
